# PMC8548314-41419 2021 4304 MOESM7 ESM.xls-up Cancer Vs PreC-Unnamed 18

Organism: Homo sapiens
Source: Enrichr library Rummagene signatures
Set type: gene sets mined from supplementary tables of open-access papers
Resource: https://rummagene.com/

Labelled up (166):
NNT FAM193A BCAT1 TUBGCP2 BLNK EFNA1 RBM38 SLC25A27 MARCKSL1 FXYD6 PXT1 PLCXD1 HELLS SMG6 GRK6 FOXK2 SULT1A3 WDR26 SKAP1 DESI2 L3MBTL4 MAZ SLC3A2 ATP6V1B2 PRRT2
AKNA ZGPAT TNFRSF10D GGTLC3 SULT1A1 EMC3 GGT3P CDH18 P2RX7 KCNC2 ROR1 LDHA APOBEC3D LDLRAD4 ALG3 SULT1A4 ZBTB37 HCFC1 SYT15B MAMDC2 RNF43 DOCK7 VWA5B2 LYN GGT1
ARFRP1 HLA-DQB1 HNRNPM MACROH2A1 MUC20 TXNRD1 TMCC2 P2RX4 STEAP1B PELO ATOX1 TDRD6 CDKN2B NUCB1 PCED1B FXYD6P3 NEK6 HIF1A CFAP61 RCCD1 PAGR1 IKBKB VSTM2A ATP6V0D2 ZNF280B
MAP7 ARHGAP22 SLC45A4 BCL11A RNF139 RASGRF1 SMN2 PITPNA NOL4L APOBEC3G CMIP BIRC8 CLDN10 LHX1 KIF20B MXD1 CPT1B NABP1 RPS6KB2 XIAP RUNX2 TTC39C ITPR1 AKAP3 TRIM13
CADM3 LRP8 SLC16A12 DPP4 CD48 AFAP1 SLC25A37 STAM TNFRSF10C PEDS1-UBE2V1 RREB1 IL6 FAM151B CSNK1A1 STX18 GGTLC2 SLC9A5 SYT15 DEDD2 AKAP13 TPD52L2 TTN RUNX1 PDK1 GGT2P
TBC1D14 KCNRG DYNC1H1 D2HGDH SULT1A2 IKZF4 PEDS1 TNFRSF10B APOBEC3F SLX1A STEAP1 SYT9 SELL SERF1B APOBEC3B WDFY4 OSBPL10 ZNF511 GGTLC1 DTNB TOPORS CDKN2A PLEKHB2 HLA-DQB2 CHIT1
SLC12A5 DENND5B TNFRSF10A CBX5 KLHL42 APOBEC3H SUPT4H1 XYLT1 SRGN LMF1 WRAP53 SERF1A SLX1B C1RL TP53 SMN1

Study: PMC8548314
